# ZNF730 (zinc finger protein 730)

Organism: Homo sapiens
Source: ChEA3 tissue library, urinary
Content: genes co-expressed with the factor in samples of this tissue

Co-expressed genes (300):
H1-1, ZIK1, INPP5F, ZNF354C, SINHCAF, N4BP2, ZNF732, IL17RD, TMSB15A, ZNF253, ZNF300, ZNF43, GRIN2A, ZNF93, MSANTD3-TMEFF1, TRIM24, SLC39A10, PLAG1, GPX7, TIA1, CASD1, ZNF84, CRIPTOP7, KIRREL2, ZNF738,
DGKK, ZNF627, UNC5D, NREP, DNMT3A, ROBO2, EXTL2, ARMC3, H2BC14, CTPS2, CEP57, CRYGN, ZNF418, SEMA3D, SCUBE3, MBTD1, VASH2, RFX3, TCF12, OLFM3, H2BC9, OPCML, ZNF663P, GDF11, MEX3A,
KLHL7, H1-3, ZNF649, PRTG, LAMA1, HNRNPLL, IGSF1, ZNF334, SELENOV, C6orf118, DPP10, PPP1R9A, HEPH, TENM4, KDM5B, GABPB1, ZNF22, STMN1, REST, ATP8A2, CADM1, TCEAL5, ZNF254, UNC5C, IGF2BP3,
ZMAT4, ZNF770, HMGB1, GPC2, MAGEL2, ZNF454, SMAD4, SMARCA1, NFYB, MEX3C, GPC3, CTC-359D24.3, H4C6, SMARCE1, ZMYM2, BNIP3P17, MIS18BP1, PSIP1, FZD3, SHISA2, COL9A1, MEST, HSDL1, EIF3M, SMARCAD1,
CLXN, SKIDA1, MTF2, ZNF286A, H3C7, E2F5, SRSF12, WT1, CTC-394G3.2, LRRN1, FRAS1, FANCF, KLHL14, TP53BP1, FOXJ1, ARMCX2, HMGA2, ZNF709, ZNF682, RPL17, DOK6, PCDH18, ETV1, ZNF532, H2BC10,
RCN2, ASTN1, SPAST, SYT1, EFHC2, LYPD1, TMEM132D, FGF3, BRINP1, H2AC8, JPH4, GRID2, PCSK1, MTA3, WNK3, PHF14, BEX1, RP11-478C6.5, MYEF2, CRISPLD1, CTC-459F4.7, CECR2, ZNF134, LRRIQ1, ZNF423,
ZMYM5, PYGO1, JAG1, RP11-402P6.15, SOX4, FLRT3, SCG5, CTNNA2, ADGRL3, ARGLU1, H2BC8, ZNF518B, TGIF2, H3C8, NDN, LRP4, NAP1L3, RNMT, PPP4R2, ID4, NBAS, ZNF616, ZNF610, TMEM100, TMEM278,
GLT1D1, KLHL1, TH, MARCKS, CLEC18B, CNTNAP2, LRRCC1, DPPA4, ZNF12, H4C13, TERF1, ST6GAL2, NAP1L1, BNIP3P9, RP11-577N1.2, PEG3, PLCH1, TTC17, ZNF92, SLC32A1, ZNF542P, EMID1, NUDT21, PTMA, H1-5,
FADS1, STAU2, POLR2M, ZNF311, MMP16, PCDHB15, GPBP1, MAP3K1, HNRNPA1, SALL2, HMGCR, UBTD2, DKKL1, POLI, RP11-350D17.3, CTD-2561J22.3, RCOR2, CTD-2561J22.2, H2BC3, ZNF521, LIM2, PNMA8A, COPG2, COL26A1, ATXN7L3B,
TCEAL7, KMT5B, ZNF229, BMP7, NLN, MEIS1, ZNF124, CBX1, CCNB1IP1, NOTCH2, UBE2E3, ZNF496, EIF2AK4, ADGRA3, ADAM3B, AQP12B, MDK, IGF2BP2, TEAD2, LRRTM1, CBX5, C18orf63, ZC2HC1A, RP11-589M2.1, VN1R76P,
NLGN4X, HPDL, KDM2B, ARMCX1, RBFOX2, ZMYM3, SUCO, MEGF10, DNAAF2, DACH1, RP11-366M4.14, MFAP2, ZNF214, TRIM71, FBN2, ARB2A, ETV3L, RP11-359E7.3, ZNF558, PMS1, RSL24D1, PDS5B, RBMX, EFNB3, ZNF135,
CMTR2, MIB1, CFAP52, SUPT20H, ZNF3, ZNF260, GUCY1B1, LRRC17, SOX11, FREM1, PHC1, ZC4H2, FAM166AP5, YPEL1, BCAT1, NSUN7, EML4, SEMA6A, CH17-248H7.3, SPRED1, RP11-382A20.3, ARL5B, H3C3, FZD7, IP6K2
